positive regulation of cAMP-dependent protein kinase activity
Rattus norvegicus, Gene Ontology annotations

Any process that activates or increases the frequency, rate or extent of cAMP-dependent protein kinase activity.

Identifier: GO:2000481
Synonyms: positive regulation of 3',5' cAMP-dependent protein kinase activity; positive regulation of 3',5'-cAMP-dependent protein kinase activity; positive regulation of adenosine 3',5'-cyclophosphate-dependent protein kinase activity; positive regulation of ATP:protein phosphotransferase (cAMP-dependent) activity; positive regulation of cAMP-dependent protein kinase, intrinsic catalyst activity; positive regulation of cyclic AMP-dependent protein kinase activity
Parent terms: is a positive regulation of protein serine/threonine kinase activity; is a regulation of cAMP-dependent protein kinase activity
Aspect: biological process
Evidence codes: ISS sequence or structural similarity

Genes annotated directly (1):
- Rapgef2 (Rap guanine nucleotide exchange factor 2): involved in, ISS
